OLINCIGUAT
Homo sapiens, DGIdb

Targets (4):
- GUCY1A1 (guanylate cyclase 1 soluble subunit alpha 1): positive modulator; ChEMBL
- GUCY1A2 (guanylate cyclase 1 soluble subunit alpha 2): positive modulator; ChEMBL
- GUCY1B2 (guanylate cyclase 1 soluble subunit beta 2 (pseudogene)): positive modulator; ChEMBL
- GUCY1B1 (guanylate cyclase 1 soluble subunit beta 1): positive modulator; ChEMBL
